Set: Indoleacetaldehyde
Species: Homo sapiens
Database: Harmonizome dataset HMDB Metabolites of Enzymes
Description: An aldehyde that is acetaldehyde substituted by an indolyl group. (Chemical Entities of Biological Interest Ontology, CHEBI_24823)
Link: http://www.hmdb.ca/metabolites/HMDB01190
Set type: metabolite
Association: protein-metabolite associations by manual literature curation
Measurement: association by literature curation

Genes (8):
MAOB, MAOA, ALDH3A2, ALDH9A1, ALDH2, ALDH1A3, ALDH7A1, ALDH1B1
